# Principal cell, Epithelium

Organism: Mus musculus
Source: CellMarker 2.0
Tissue: Epithelium
Condition: normal

Marker genes (2):
- Aqp2 (aquaporin 2): review (PMID 31253652)
- Scnn1g (sodium channel, nonvoltage-gated 1 gamma): review (PMID 31253652)

Cell Ontology: CL:0005009
Papers: Renal-Tubule Epithelial Cell Nomenclature for Single-Cell RNA-Sequencing Studies. Journal of the American Society of Nephrology : JASN 2019 (PMID 31253652)
